# Gmnn (geminin)

Organism: Mus musculus
Source: TransmiR v3, ChIP-seq

Level 1: binding at a predicted promoter (1):
mmu-mir-101c
